Disease: xeroderma pigmentosum group D
Species: Mus musculus
Database: Rat Genome Database disease ontology annotations
Description: A xeroderma pigmentosum that has material basis in homozygous or compound heterozygous mutation in the excision repair gene ERCC2 on chromosome 19q13.
Identifier: DOID:0110845
Synonyms: xeroderma pigmentosum IV; xeroderma pigmentosum VIII; XP4; XP8; XPD; XPDC
Parent terms: is a xeroderma pigmentosum
Evidence codes: IAGP association of genotype and phenotype; ISO sequence orthology

Genes annotated directly (2):
- Msh6 (mutS homolog 6): ISO from ClinVar PMID:25741868
- Ercc2 (excision repair cross-complementing rodent repair deficiency, complementation group 2): IAGP from MouseDO; ISO from CTD; ISO from OMIM; 1 more
